microRNA set: FAM84A
Species: Homo sapiens
Database: miEAA, NPInter mature

microRNAs (7):
hsa-miR-1253 hsa-miR-1281 hsa-miR-204-5p hsa-miR-211-5p hsa-miR-296-3p hsa-miR-30e-3p hsa-miR-3181
